tubulin complex assembly
Danio rerio, Gene Ontology annotations

The aggregation and bonding together of alpha- and beta-tubulin to form a tubulin heterodimer.

Identifier: GO:0007021
Synonyms: tubulin assembly
Parent terms: is a protein-containing complex assembly
Child terms with annotated genes: post-chaperonin tubulin folding pathway (4)
Aspect: biological process
Evidence codes: IEA electronic annotation

Genes annotated directly (1):
- tbcd (tubulin folding cofactor D): involved in, IEA

Further genes annotated to more specific terms (3):
tbcc, tbce, tbcelb
